# MERRF Syndrome

Organism: Rattus norvegicus
Source: Alliance of Genome Resources disease annotations
Evidence codes: IEA electronic annotation

A mitochondrial encephalomyopathy characterized clinically by a mixed seizure disorder, myoclonus, progressive ataxia, spasticity, and a mild myopathy. Dysarthria, optic atrophy, growth retardation, deafness, and dementia may also occur. This condition tends to present in childhood and to be transmitted via maternal lineage. Muscle biopsies reveal ragged-red fibers and respiratory chain enzymatic defects. (From Adams et al., Principles of Neurology, 6th ed, p986)

Associated genes (1):
- Trmu (tRNA mitochondrial 2-thiouridylase): implicated via orthology, IEA based on SLM3 (Sce)

Identifier: DOID:310
Synonyms: Fukuhara Disease; Fukuhara Syndrome; Merff Syndrome; MERRF; Myoclonic Epilepsy and Ragged Red Fibers; Myoclonic Epilepsy Associated with Ragged Red Fibers
Parent terms: is a syndrome; is a mitochondrial encephalomyopathy; is a progressive myoclonus epilepsy; is a Metabolic Brain Diseases, Inborn
